Set: WM-115
Species: Homo sapiens
Database: Harmonizome dataset Sanger Dependency Map Cancer Cell Line Proteomics
Description: cell line derived from Melanoma Tumour (Cell Model Passports, SIDM01000)
Link: https://cellmodelpassports.sanger.ac.uk/passports/SIDM01000
Set type: cell line
Association: gene-cell line associations by differential expression of genes across cell lines
Measurement: protein expression by mass spectrometry

Higher abundance (95):
- TPBG (trophoblast glycoprotein)
- LMAN1 (lectin, mannose binding 1)
- PPP1R18 (protein phosphatase 1 regulatory subunit 18)
- KRT9 (keratin 9)
- IKBIP (IKBKB interacting protein)
- GOSR2 (golgi SNAP receptor complex member 2)
- TTYH3 (tweety family member 3)
- MMP14 (matrix metallopeptidase 14)
- STT3B (STT3 oligosaccharyltransferase complex catalytic subunit B)
- USO1 (USO1 vesicle transport factor)
- RTN4 (reticulon 4)
- RAB13 (RAB13, member RAS oncogene family)
- MLPH (melanophilin)
- GANAB (glucosidase II alpha subunit)
- LSG1 (large 60S subunit nuclear export GTPase 1)
- STEAP3 (STEAP3 metalloreductase)
- BET1 (Bet1 golgi vesicular membrane trafficking protein)
- ITPR3 (inositol 1,4,5-trisphosphate receptor type 3)
- BRI3 (brain protein I3)
- CD58 (CD58 molecule)
- RAB21 (RAB21, member RAS oncogene family)
- TEX264 (testis expressed 264, ER-phagy receptor)
- POGLUT1 (protein O-glucosyltransferase 1)
- RAB15 (RAB15, member RAS oncogene family)
- ANTXR2 (ANTXR cell adhesion molecule 2)
- CD63 (CD63 molecule)
- SEC22B (SEC22 homolog B, vesicle trafficking protein)
- TIMP1 (TIMP metallopeptidase inhibitor 1)
- SYNE3 (spectrin repeat containing nuclear envelope family member 3)
- TRAJ9 (T cell receptor alpha joining 9)
- STXBP3 (syntaxin binding protein 3)
- CDH13 (cadherin 13)
- MLEC (malectin)
- ATL3 (atlastin GTPase 3)
- ECE1 (endothelin converting enzyme 1)
- RNF185 (ring finger protein 185)
- GPX8 (glutathione peroxidase 8 (putative))
- CD109 (CD109 molecule)
- PLXNA4 (plexin A4)
- SETD1A (SET domain containing 1A, histone lysine methyltransferase)
- ANPEP (alanyl aminopeptidase, membrane)
- ITIH3 (inter-alpha-trypsin inhibitor heavy chain 3)
- SLC20A1 (solute carrier family 20 member 1)
- CLCC1 (chloride channel CLIC like 1)
- ATP6V0D1 (ATPase H+ transporting V0 subunit d1)
- STARD3NL (STARD3 N-terminal like)
- ATP2B1 (ATPase plasma membrane Ca2+ transporting 1)
- SOAT1 (sterol O-acyltransferase 1)
- UBE2Q1 (ubiquitin conjugating enzyme E2 Q1)
- RAB27B (RAB27B, member RAS oncogene family)
- SPRY4 (sprouty RTK signaling antagonist 4)
- CEP170 (centrosomal protein 170)
- ARF4 (ARF GTPase 4)
- NRAS (NRAS proto-oncogene, GTPase)
- KCNN4 (potassium calcium-activated channel subfamily N member 4)
- BTN2A1 (butyrophilin subfamily 2 member A1)
- ABLIM3 (actin binding LIM protein family member 3)
- NT5E (5'-nucleotidase ecto)
- TNS3 (tensin 3)
- DNAJC10 (DnaJ heat shock protein family (Hsp40) member C10)
- HMGA1 (high mobility group AT-hook 1)
- CDCA5 (cell division cycle associated 5)
- TBL2 (transducin beta like 2)
- DPY19L1 (dpy-19 like C-mannosyltransferase 1)
- CPNE3 (copine 3)
- NSF (N-ethylmaleimide sensitive factor, vesicle fusing ATPase)
- CEPT1 (choline/ethanolamine phosphotransferase 1)
- YIPF5 (Yip1 domain family member 5)
- FKBP9 (FKBP prolyl isomerase 9)
- HPCAL1 (hippocalcin like 1)
- CNST (consortin, connexin sorting protein)
- TUBGCP4 (tubulin gamma complex component 4)
- TNFRSF10D (TNF receptor superfamily member 10d)
- YKT6 (YKT6 vesicular SNARE protein)
- CALU (calumenin)
- NDUFA13 (NADH:ubiquinone oxidoreductase subunit A13)
- TMX3 (thioredoxin related transmembrane protein 3)
- DDOST (dolichyl-diphosphooligosaccharide--protein glycosyltransferase non-catalytic subunit)
- NCLN (nicalin)
- TMED2 (transmembrane p24 trafficking protein 2)
- METTL9 (methyltransferase 9, His-X-His N1(pi)-histidine)
- PLAUR (plasminogen activator, urokinase receptor)
- SSNA1 (SS nuclear autoantigen 1)
- DAGLB (diacylglycerol lipase beta)
- PURB (purine rich element binding protein B)
- CHP1 (calcineurin like EF-hand protein 1)
- LAMP2 (lysosome associated membrane protein 2)
- POLR3K (RNA polymerase III subunit K)
- UGGT1 (UDP-glucose glycoprotein glucosyltransferase 1)
- ARNT (aryl hydrocarbon receptor nuclear translocator)
- FKBP14 (FKBP prolyl isomerase 14)
- SEC61B (SEC61 translocon subunit beta)
- SYT6 (synaptotagmin 6)
- PRNP (prion protein (Kanno blood group))
- ITGA2 (integrin subunit alpha 2)

Lower abundance (97):
- ABI3 (ABI family member 3)
- ACAD11 (acyl-CoA dehydrogenase family member 11)
- ADD1 (adducin 1)
- B4GALT5 (beta-1,4-galactosyltransferase 5)
- BOD1L1 (biorientation of chromosomes in cell division 1 like 1)
- C1orf174 (chromosome 1 open reading frame 174)
- C6orf132 (chromosome 6 open reading frame 132)
- CAAP1 (caspase activity and apoptosis inhibitor 1)
- CACNA1B (calcium voltage-gated channel subunit alpha1 B)
- CACNA1F (calcium voltage-gated channel subunit alpha1 F)
- CCDC73 (coiled-coil domain containing 73)
- CEP41 (centrosomal protein 41)
- CKAP2 (cytoskeleton associated protein 2)
- CORO7 (coronin 7)
- CRYZL1 (crystallin zeta like 1)
- EIF4EBP1 (eukaryotic translation initiation factor 4E binding protein 1)
- ERCC3 (ERCC excision repair 3, TFIIH core complex helicase subunit)
- GPD1L (glycerol-3-phosphate dehydrogenase 1 like)
- GTPBP6 (GTP binding protein 6)
- HESX1 (HESX homeobox 1)
- HIF1AN (hypoxia inducible factor 1 subunit alpha inhibitor)
- HLTF (helicase like transcription factor)
- HNRNPF (heterogeneous nuclear ribonucleoprotein F)
- HTATSF1 (HIV-1 Tat specific factor 1)
- IL17RA (interleukin 17 receptor A)
- INPP1 (inositol polyphosphate-1-phosphatase)
- ITSN2 (intersectin 2)
- JADE2 (jade family PHD finger 2)
- KIF7 (kinesin family member 7)
- KIFC1 (kinesin family member C1)
- LOC100422168
- LOC101928572 (uncharacterized LOC101928572)
- LOC105369582
- LOC646034
- MCM4 (minichromosome maintenance complex component 4)
- MCMBP (minichromosome maintenance complex binding protein)
- MED21 (mediator complex subunit 21)
- MINK1 (misshapen like kinase 1)
- MPHOSPH8 (M-phase phosphoprotein 8)
- MRPS31 (mitochondrial ribosomal protein S31)
- MSH2 (mutS homolog 2)
- MTG1 (mitochondrial ribosome associated GTPase 1)
- NHLRC2 (NHL repeat containing 2)
- NHS (NHS actin remodeling regulator)
- NOLC1 (nucleolar and coiled-body phosphoprotein 1)
- NOTCH3 (notch receptor 3)
- NUDT2 (nudix hydrolase 2)
- OSGEP (O-sialoglycoprotein endopeptidase)
- PDCL3 (phosducin like 3)
- PDRG1 (p53 and DNA damage regulated 1)
- PHAX (phosphorylated adaptor for RNA export)
- PHF10 (PHD finger protein 10)
- PLK1 (polo like kinase 1)
- PMF1 (polyamine modulated factor 1)
- POLDIP3 (DNA polymerase delta interacting protein 3)
- PPA1 (inorganic pyrophosphatase 1)
- PPID (peptidylprolyl isomerase D)
- PPIF (peptidylprolyl isomerase F)
- PPWD1 (peptidylprolyl isomerase domain and WD repeat containing 1)
- PSAP (prosaposin)
- PTGR1 (prostaglandin reductase 1)
- PWWP2A (PWWP domain containing 2A)
- RABEPK (Rab9 effector protein with kelch motifs)
- RNF40 (ring finger protein 40)
- RPIA (ribose 5-phosphate isomerase A)
- SCAF4 (SR-related CTD associated factor 4)
- SCEL (sciellin)
- SEC31B (SEC31 homolog B, COPII component)
- SFSWAP (splicing factor SWAP)
- SHOC2 (SHOC2 leucine rich repeat scaffold protein)
- SLC44A2 (solute carrier family 44 member 2 (CTL2 blood group))
- SLC6A3 (solute carrier family 6 member 3)
- SLX9 (SLX9 ribosome biogenesis factor)
- SMNDC1 (survival motor neuron domain containing 1)
- SMYD5 (SMYD family member 5)
- SNRNP27 (small nuclear ribonucleoprotein U4/U6.U5 subunit 27)
- SORBS3 (sorbin and SH3 domain containing 3)
- SOX10 (SRY-box transcription factor 10)
- SP1 (Sp1 transcription factor)
- SP3 (Sp3 transcription factor)
- SUPT5H (SPT5 homolog, DSIF elongation factor subunit)
- TAF9 (TATA-box binding protein associated factor 9)
- TASOR (transcription activation suppressor)
- TCF12 (transcription factor 12)
- TFIP11 (tuftelin interacting protein 11)
- TMEM97 (transmembrane protein 97)
- TNRC6B (trinucleotide repeat containing adaptor 6B)
- TPRKB (TP53RK binding protein)
- TRUB1 (TruB pseudouridine synthase family member 1)
- TTN (titin)
- UBE2C (ubiquitin conjugating enzyme E2 C)
- UCKL1 (uridine-cytidine kinase 1 like 1)
- VARS2 (valyl-tRNA synthetase 2, mitochondrial)
- VPS13A (vacuolar protein sorting 13 homolog A)
- WWC1 (WW and C2 domain containing 1)
- ZC3H13 (zinc finger CCCH-type containing 13)
- ZNF787 (zinc finger protein 787)
